microRNA set: GO0000186 activation of mapkk activity
Species: Mus musculus
Database: miEAA, miRWalk GO mature

microRNAs (28):
mmu-let-7b-5p, mmu-miR-106b-5p, mmu-miR-122-5p, mmu-miR-136-5p, mmu-miR-149-5p, mmu-miR-15a-5p, mmu-miR-17-5p, mmu-miR-181a-5p, mmu-miR-19b-3p, mmu-miR-200a-3p, mmu-miR-200b-3p, mmu-miR-200c-3p, mmu-miR-205-5p, mmu-miR-20a-5p, mmu-miR-223-3p, mmu-miR-297a-5p, mmu-miR-301b-3p, mmu-miR-30a-5p, mmu-miR-30e-5p, mmu-miR-340-5p, mmu-miR-34b-5p, mmu-miR-362-5p, mmu-miR-375-3p, mmu-miR-425-5p, mmu-miR-429-3p,
mmu-miR-541-5p, mmu-miR-7b-5p, mmu-miR-9-5p
